GO term: endoplasmic reticulum-endosome tether activity
Species: Bos taurus
Database: Gene Ontology annotations
Description: The binding activity of a molecule that brings together an endosome membrane and an ER membrane either via membrane lipid binding or by interacting with an endosome protein, to establish and facilitate organelle exchange.
Identifier: GO:0170016
Parent terms: is a endoplasmic reticulum-organelle membrane tether activity
Aspect: molecular function
Evidence codes: IEA electronic annotation

Genes annotated directly (1):
- PDZD8 (PDZ domain containing 8): enables, IEA
